Phenotype: utilization of phosphorus source: decreased
Species: Saccharomyces cerevisiae S288C
Database: Saccharomyces Genome Database phenotype annotations
Description: The ability to utilize the specified compound as a source of phosphorus.
Child terms with annotated genes: utilization of phosphorus source: decreased (glycerophosphocholine) (2); utilization of phosphorus source: decreased (phosphoric acid) (1); utilization of phosphorus source: decreased (inorganic phosphate) (1); utilization of phosphorus source: decreased (glycerophosphoinositol) (1)

Genes whose perturbation gives this phenotype (33):
- UBP15 (ubiquitin-specific protease UBP15): null, homozygous diploid, systematic mutation set, low phosphate, moderate growth defect PMID:16729036
- PHO4 (phosphate-sensing transcription factor PHO4): null, homozygous diploid, systematic mutation set, low phosphate, strong growth defect PMID:16729036
- YEL045C: null, homozygous diploid, systematic mutation set, low phosphate, moderate growth defect PMID:16729036
- TRP4 (anthranilate phosphoribosyltransferase): null, homozygous diploid, systematic mutation set, low phosphate, strong growth defect PMID:16729036
- YML122C (uncharacterized protein): null, homozygous diploid, systematic mutation set, low phosphate, moderate growth defect PMID:16729036
- RSA1 (Rsa1p): null, homozygous diploid, systematic mutation set, low phosphate, moderate growth defect PMID:16729036
- RPL19B (60S ribosomal protein eL19 RPL19B): null, homozygous diploid, systematic mutation set, low phosphate, moderate growth defect PMID:16729036
- APS3 (Aps3p): null, homozygous diploid, systematic mutation set, low phosphate, moderate growth defect PMID:16729036
- NPL3 (mRNA-binding protein NPL3): null, homozygous diploid, systematic mutation set, low phosphate, moderate growth defect PMID:16729036
- AKR1 (palmitoyltransferase AKR1): null, homozygous diploid, systematic mutation set, low phosphate, moderate growth defect PMID:16729036
- ERG24 (delta(14)-sterol reductase): null, homozygous diploid, systematic mutation set, low phosphate, moderate growth defect PMID:16729036
- YDR417C: null, homozygous diploid, systematic mutation set, low phosphate, moderate growth defect PMID:16729036
- SAC1 (phosphatidylinositol-3-phosphatase SAC1): null, homozygous diploid, systematic mutation set, low phosphate, moderate growth defect PMID:16729036
- THO2 (Tho2p): null, homozygous diploid, systematic mutation set, low phosphate, moderate growth defect PMID:16729036
- TAT1 (amino acid transporter TAT1): null, homozygous diploid, systematic mutation set, low phosphate, moderate growth defect PMID:16729036
- YJL120W: null, homozygous diploid, systematic mutation set, low phosphate, moderate growth defect PMID:16729036
- RAI1 (decapping nuclease): null, homozygous diploid, systematic mutation set, low phosphate, moderate growth defect PMID:16729036
- PHO2 (Pho2p): null, homozygous diploid, systematic mutation set, low phosphate, strong growth defect PMID:16729036
- KRE28 (Kre28p): null, homozygous diploid, systematic mutation set, low phosphate, moderate growth defect PMID:16729036
- GIM5 (Gim5p): null, homozygous diploid, systematic mutation set, low phosphate, moderate growth defect PMID:16729036
- MAP1 (methionine aminopeptidase MAP1): null, homozygous diploid, systematic mutation set, low phosphate, moderate growth defect PMID:16729036
- RVS167 (amphiphysin): null, homozygous diploid, systematic mutation set, low phosphate, moderate growth defect PMID:16729036
- ADK1 (adenylate kinase ADK1): null, homozygous diploid, systematic mutation set, low phosphate, moderate growth defect PMID:16729036
- RPE1 (ribulose-phosphate 3-epimerase RPE1): null, homozygous diploid, systematic mutation set, low phosphate, moderate growth defect PMID:16729036
- PRS3 (ribose phosphate diphosphokinase subunit PRS3): null, homozygous diploid, systematic mutation set, low phosphate, moderate growth defect PMID:16729036
- PHO86 (Pho86p): null, homozygous diploid, systematic mutation set, low phosphate, strong growth defect PMID:16729036
- SWI3 (Swi3p): null, homozygous diploid, systematic mutation set, low phosphate, moderate growth defect PMID:16729036
- APL6 (AP-3 complex subunit beta): null, homozygous diploid, systematic mutation set, low phosphate, strong growth defect PMID:16729036
- IST3 (U2 snRNP complex subunit IST3): null, homozygous diploid, systematic mutation set, low phosphate, moderate growth defect PMID:16729036
- URE2 (glutathione peroxidase): null, homozygous diploid, systematic mutation set, low phosphate, strong growth defect PMID:16729036
- BUD27 (prefoldin-like protein): null, homozygous diploid, systematic mutation set, low phosphate, moderate growth defect PMID:16729036
- PHO84 (phosphate transporter PHO84): null, homozygous diploid, systematic mutation set, low phosphate, strong growth defect PMID:16729036
- ADO1 (adenosine kinase): null, homozygous diploid, systematic mutation set, low phosphate, moderate growth defect PMID:16729036

Further genes annotated to more specific terms (3):
GIT1, GDE1, ESS1
